Disease: Seckel syndrome 9
Species: Danio rerio
Database: Alliance of Genome Resources disease annotations
Description: A Seckel syndrome that has material basis in homozygous mutation in the TRAIP gene on chromosome 3p21.
Identifier: DOID:0070005
Synonyms: SCKL9
Parent terms: is a Seckel syndrome
Evidence codes: IEA electronic annotation

Associated genes (1):
- traip (TRAF-interacting protein): implicated via orthology, IEA based on TRAIP (Hsa), nopo (Dme)
